mevalonate pathway
Saccharomyces cerevisiae, YeastCyc, ConsensusPathDB

Genes (8):
ERG10, ERG12, ERG13, ERG8, HMG1, HMG2, IDI1, MVD1
